Organism: Caenorhabditis elegans
Source: WormEnrichr library Coexpression Predicted GO Biological Process 2018
Set type: genes predicted for the term from their co-expression with genes already linked to it

Genes (200):
unc-86, madd-4, F47G4.4, egl-8, tpa-1, dys-1, kpc-1, unc-44, cdka-1, tom-1, tag-180, zfh-2, stn-1, cccp-1, zoo-1, rga-6, egl-2, acy-3, glr-1, unc-104, aex-3, che-12, sta-1, rpm-1, marc-5,
lgc-39, ttx-1, unc-77, ckk-1, mig-10, feh-1, camt-1, frm-3, sol-1, C24A8.6, sup-37, nlg-1, egl-19, unc-49, ddr-1, avr-14, sem-4, unc-53, lad-2, unc-43, zfp-1, gbb-2, F10E7.9, unc-14, kin-2,
unc-36, scd-2, madd-2, gar-2, sma-9, slo-2, hif-1, syd-2, cls-3, sad-1, unc-31, unc-64, acy-1, plx-2, lron-14, tub-2, gpcp-1, egl-30, hlh-30, unc-13, mgl-2, syg-2, egl-21, zag-1, B0198.3,
plc-1, grk-2, jnk-1, magi-1, tyra-3, che-3, kcc-2, mgl-3, ldb-1, snt-4, trp-1, Y67D8C.9, ida-1, trk-1, tbc-16, pde-1, glr-5, glc-3, lin-2, pde-3, qui-1, unc-73, mapk-15, pde-4, cha-1,
clip-1, jmjd-3.1, rbc-1, exc-5, mec-4, slo-1, exc-7, cab-1, daf-19, hlb-1, syd-1, shn-1, gar-3, cca-1, dep-1, olrn-1, unc-16, gpa-7, lin-59, unc-2, dop-5, gcy-22, sng-1, unc-51, M03C11.1,
nhr-3, pdfr-1, unc-80, toca-1, cst-2, lin-14, ncx-4, gar-1, nca-2, unc-70, atgp-1, jac-1, klc-2, hda-4, daf-3, daf-5, unc-103, rgs-1, gap-1, spc-1, dyn-1, abts-3, acy-2, apa-2, bug-1,
cmk-1, twk-39, rimb-1, rrc-1, lrch-1, ptl-1, jph-1, sup-12, lgc-56, unc-33, unc-7, kin-1, gpb-1, rab-3, unc-10, cpna-5, ckr-2, unc-83, egl-10, lin-17, dyc-1, mec-1, tbc-8, eat-4, unc-68,
ccb-1, unc-79, tax-6, amt-3, trp-2, ubc-17, kin-29, F21D12.3, cdk-14, nlp-14, ptp-3, gbb-1, unc-18, tmc-1, unc-41, unc-9, dop-2, aat-5, syg-1, fmi-1, dgk-1, pac-1, lrk-1, cfi-1, rbf-1

Gene list: regulation of axon extension (GO:0030516)
